aryldialkylphosphatase activity
Canis lupus familiaris, Gene Ontology annotations

Catalysis of the reaction: aryl dialkyl phosphate + H2O = dialkyl phosphate + an aryl alcohol.

Identifier: GO:0004063
Synonyms: aryltriphosphate dialkylphosphohydrolase activity
Parent terms: is a phosphoric triester hydrolase activity
Aspect: molecular function
Evidence codes: IBA biological aspect of ancestor; IEA electronic annotation

Genes annotated directly (1):
- PON1 (paraoxonase 1): enables, IBA; IEA
